Organism: Schizosaccharomyces pombe
Source: PomBase single-locus phenotype annotations

Genes whose perturbation gives this phenotype (1):
- asf1 (histone H3-H4 chaperone Asf1): asf1-33 (amino_acid_mutation, Not assayed or wild type, gel electrophoresis) PMID:29967244

Phenotype: abnormal chromatin organization during recovery from glucose starvation
A cellular process phenotype in which any process of chromatin organization is abnormal when the cell is returned to glucose-rich medium following glucose starvation.
Identifier: FYPO:0006620
Synonyms: abnormal chromatin organisation during recovery from glucose starvation; abnormal chromatin organization during recovery from glucose depletion; abnormal chromatin organization during recovery from glucose deprivation; abnormal chromatin organization following glucose starvation
Parent terms: is a abnormal chromatin organization
